Organism: Drosophila melanogaster
Source: TransmiR v3, ChIP-seq

Level 1: binding at a predicted promoter (206):
dme-mir-13b-2, dme-mir-10, dme-mir-4948, dme-mir-7, dme-mir-79, dme-mir-9372, dme-mir-11, dme-mir-279, dme-mir-991, dme-mir-4959, dme-mir-4952, dme-mir-9373, dme-mir-996, dme-mir-965, dme-mir-1010, dme-mir-932, dme-mir-9377, dme-mir-34, dme-mir-1013, dme-mir-1004, dme-mir-4940, dme-mir-100, dme-mir-929, dme-mir-2489, dme-mir-276b,
dme-mir-967, dme-mir-317, dme-mir-9385, dme-mir-1012, dme-mir-2498, dme-mir-311, dme-mir-4944, dme-mir-1001, dme-mir-4961, dme-mir-92b, dme-mir-9a, dme-mir-999, dme-mir-283, dme-mir-190, dme-mir-4968, dme-mir-4911, dme-mir-982, dme-mir-305, dme-mir-92a, dme-mir-9375, dme-mir-966, dme-mir-4964, dme-mir-2280, dme-mir-9382, dme-mir-2c,
dme-mir-124, dme-mir-10404, dme-mir-4971, dme-mir-2283, dme-mir-4956, dme-mir-375, dme-mir-4985, dme-mir-1005, dme-mir-9370, dme-mir-184, dme-mir-995, dme-mir-281-2, dme-mir-958, dme-mir-316, dme-mir-iab-4, dme-mir-3642, dme-mir-1006, dme-mir-4919, dme-mir-1000, dme-mir-4975, dme-mir-4941, dme-mir-33, dme-mir-8, dme-mir-87, dme-mir-4945,
dme-mir-9384, dme-mir-2497, dme-mir-986, dme-mir-314, dme-mir-9369, dme-mir-4918, dme-mir-9379, dme-mir-1016, dme-mir-2495, dme-mir-4970, dme-mir-973, dme-mir-315, dme-mir-4949, dme-mir-4967, dme-mir-2282, dme-mir-4912, dme-bantam, dme-mir-3645, dme-mir-994, dme-mir-9b, dme-mir-4987, dme-mir-9378, dme-mir-4955, dme-mir-4943, dme-mir-3643,
dme-mir-4960, dme-mir-284, dme-mir-4965, dme-mir-4983, dme-mir-4980, dme-mir-2500, dme-mir-2490, dme-mir-13a, dme-mir-4974, dme-mir-9380, dme-mir-974, dme-mir-276a, dme-mir-275, dme-mir-210, dme-mir-4957, dme-mir-4977, dme-mir-1003, dme-mir-4909, dme-mir-1, dme-mir-2496, dme-mir-972, dme-mir-4982, dme-mir-2a-1, dme-mir-3644, dme-mir-277,
dme-mir-4962, dme-mir-988, dme-mir-2b-1, dme-mir-2493, dme-mir-3641, dme-mir-1011, dme-mir-280, dme-mir-987, dme-let-7, dme-mir-4910, dme-mir-2494, dme-mir-970, dme-mir-4984, dme-mir-2281, dme-mir-14, dme-mir-4981, dme-mir-4958, dme-mir-2491, dme-mir-313, dme-mir-9374, dme-mir-307a, dme-mir-990, dme-mir-2a-2, dme-mir-312, dme-mir-263b,
dme-mir-iab-8, dme-mir-997, dme-mir-4972, dme-mir-4978, dme-mir-13b-1, dme-mir-303, dme-mir-9388, dme-mir-1009, dme-mir-4969, dme-mir-310, dme-mir-993, dme-mir-193, dme-mir-4915, dme-mir-318, dme-mir-133, dme-mir-2b-2, dme-mir-4913, dme-mir-4979, dme-mir-992, dme-mir-4954, dme-mir-1015, dme-mir-955, dme-mir-980, dme-mir-125, dme-mir-981,
dme-mir-2279, dme-mir-9371, dme-mir-281-1, dme-mir-287, dme-mir-1007, dme-mir-4973, dme-mir-2501, dme-mir-282, dme-mir-4946, dme-mir-4947, dme-mir-263a, dme-mir-1017, dme-mir-11182, dme-mir-304, dme-mir-308, dme-mir-278, dme-mir-31a, dme-mir-4914, dme-mir-4953, dme-mir-306, dme-mir-4942, dme-mir-31b, dme-mir-12, dme-mir-956, dme-mir-4951,
dme-mir-252, dme-mir-9c, dme-mir-927, dme-mir-2535b, dme-mir-2492, dme-mir-998

Transcription factor: Trl (Trithorax-like)
